Snake Bites
Homo sapiens, Rat Genome Database disease ontology annotations

Bites by snakes. Bite by a venomous snake is characterized by stinging pain at the wound puncture. The venom injected at the site of the bite is capable of producing a deleterious effect on the blood or on the nervous system. (Webster's 3d ed; from Dorland, 27th ed, at snake, venomous)

Identifier: DOID:9007116
Synonyms: Snake Bite; Snakebite; Snakebites; Snake Envenomation; Snake Envenomations
Parent terms: is a Bites and Stings
Evidence codes: ISO sequence orthology

Genes annotated directly (1):
- F3 (coagulation factor III, tissue factor): ISO PMID:24831016
